Papiine alphaherpesvirus 2 envelope glycoprotein L (gene: UL1)
Homo sapiens, Enrichr library Virus-Host PPI P-HIPSTer 2020

Set type: human proteins that interact, or are predicted to interact, with a virus or viral protein
Resource: http://phipster.org/

Genes (13):
APP, BAG3, ESR1, FN1, GRB2, GSK3B, HSPA4, SRC, STAT1, STAT3, UBD, VARS1, VCAM1
